maternal aggressive behavior
Xenopus tropicalis, Gene Ontology annotations

Aggressive behavior of a female to protect her offspring from a threat.

Identifier: GO:0002125
Synonyms: maternal aggression
Parent terms: is a aggressive behavior
Aspect: biological process
Evidence codes: IBA biological aspect of ancestor

Genes annotated directly (1):
- oxt (oxytocin/neurophysin I prepropeptide): involved in, IBA
